Organism: Schizosaccharomyces pombe
Source: Gene Ontology annotations
Aspect: biological process
Evidence codes: IBA biological aspect of ancestor

Genes annotated directly (1):
- rpb9 (DNA-directed RNA polymerase II core subunit Rpb9): involved in, IBA

GO term: maintenance of transcriptional fidelity during transcription elongation by RNA polymerase II
Suppression of the occurrence of transcriptional errors, such as substitutions and/or insertions of nucleotides that do not correctly match the template base, during the process of transcription elongation from an RNA polymerase II promoter.
Identifier: GO:0001193
Synonyms: maintenance of transcriptional fidelity during DNA-dependent transcription elongation from RNA polymerase II promoter; maintenance of transcriptional fidelity during DNA-templated transcription elongation from RNA polymerase II promoter
Parent terms: is a maintenance of transcriptional fidelity during transcription elongation; part of transcription elongation by RNA polymerase II
